# negative regulation of cardiac muscle cell myoblast differentiation

Organism: Macaca mulatta
Source: Gene Ontology annotations
Aspect: biological process
Evidence codes: IEA electronic annotation

Any process that stops, prevents or reduces the frequency, rate or extent of cardiac muscle cell myoblast differentiation.

Genes annotated directly (1):
- PRICKLE1 (prickle planar cell polarity protein 1): involved in, IEA

Identifier: GO:2000691
Synonyms: negative regulation of myocardial precursor cell differentiation
Parent terms: is a negative regulation of myoblast differentiation; is a negative regulation of cardioblast differentiation; is a regulation of cardiac muscle cell myoblast differentiation
Regulates: negatively regulates cardiac muscle cell myoblast differentiation
